# Membrane bound O-acyltransferase family (MBOAT)

Organism: Homo sapiens
Source: HGNC gene groups

The MBOAT (membrane bound O-acyl transferase) family of membrane proteins is a family of various acyltransferase enzymes. All family members contain multiple transmembrane domains and most carry two conserved residues which might be active-site residues, a conserved histidine (His) embedded in a hydrophobic stretch of residues and an asparagine (Asn) or histidine within a more hydrophilic region some 30-50 residues upstream.   MBOAT enzymes catalyze the transfer of an acyl group from acyl-coenzyme to one of several different substrates. The family is found from bacteria to eukaryotes, and the active region lies outside the membrane.   The family may be grouped into four categories, according to function: References: PMID:19361486.

Members (11):
DGAT1 HHAT HHATL LPCAT3 MBOAT1 MBOAT2 MBOAT4 MBOAT7 PORCN SOAT1 SOAT2

Identifier: HGNC group 1036
